GO Biological Process Annotations 2023
Organism: Homo sapiens
Source: Harmonizome
curated annotations of genes with biological processes

DMD, HTR2C, MTG1, MTG2, NOS3, ROCK2 (regulation of system process; Any process that modulates the frequency, rate or extent of a system process, a multicellular organismal process carried out by any of the organs or tissues in an organ system. (Gene Ontology, GO_0044057))
IL33 (positive regulation of cellular defense response)
HAAO, KYNU (quinolinate biosynthetic process; The chemical reactions and pathways resulting in the formation of quinolinate, the anion of quinolinic acid, also known as 2,3-pyridinedicarboxylic acid. (Gene Ontology, GO_0019805))
CEP290, FGFR2, SOX9 (otic vesicle morphogenesis; The process in which the anatomical structures of the otic vesicle are generated and organized. The otic vesicle is a transient embryonic structure formed during development of the vertebrate inner ear. (Gene Ontology, GO_0071600))
BMP7, CD44, IL1B (monocyte aggregation; The adhesion of one monocyte to one or more other monocytes via adhesion molecules. (Gene Ontology, GO_0070487))
BMP7, BST1, DHFR, FBLN5, GCH1, SYK (regulation of superoxide metabolic process; Any process that modulates the rate, frequency, or extent of superoxide metabolism, the chemical reactions and pathways involving superoxide, the superoxide anion O2- (superoxide free radical), or any compound containing this species. (Gene Ontology, GO_0090322))
NKIRAS1, NKIRAS2 (Ral protein signal transduction; A series of molecular signals within the cell that are mediated by a member of the Ral family of proteins switching to a GTP-bound active state. (Gene Ontology, GO_0032484))
SLC15A4, SLC38A3, SLC3A2, SLC7A5 (histidine transport; The directed movement of histidine, 2-amino-3-(1H-imidazol-4-yl)propanoic acid, into, out of or within a cell, or between cells, by means of some agent such as a transporter or pore. (Gene Ontology, GO_0015817))
ATG4B (otolith mineralization completed early in development)
ABCB11, CES1 (regulation of bile acid secretion)
DMPK (muscle cell apoptotic process; A form of programmed cell death induced by external or internal signals that trigger the activity of proteolytic caspases, whose actions dismantle a muscle cell and result in its death. A muscle cell is a mature contractile cell, commonly known as a myocyte, that forms one of three kinds of muscle. (Gene Ontology, GO_0010657))
GCH1, PRRT2, TMEM150C (neuromuscular process controlling posture; Any process in which an organism voluntarily modulates its posture, the alignment of its anatomical parts. (Gene Ontology, GO_0050884))
MDK (regulation of artery morphogenesis)
ALDH3A2 (hexadecanal metabolic process)
INS, UCN (negative regulation of feeding behavior; Any process that stops, prevents or reduces the frequency, rate or extent of feeding behavior. (Gene Ontology, GO_2000252))
TGFB1 (regulation of microglia differentiation)
DERA, DGUOK (deoxyribonucleoside metabolic process; The chemical reactions and pathways involving any one of a family of organic molecules consisting of a purine or pyrimidine base covalently bonded to a sugar deoxyribose (a deoxyribonucleoside). (Gene Ontology, GO_0009120))
SLC22A1, SLC22A2, SLC47A1 (putrescine transport; The directed movement of putrescine into, out of or within a cell, or between cells, by means of some agent such as a transporter or pore. Putrescine is 1,4-diaminobutane, the polyamine formed by decarboxylation of ornithine and the metabolic precursor of spermidine and spermine. (Gene Ontology, GO_0015847))
ABCB6, FECH, HCRT, RSAD1, UROD (porphyrin-containing compound metabolic process; The chemical reactions and pathways involving any member of a large group of derivatives or analogs of porphyrin. Porphyrins consists of a ring of four pyrrole nuclei linked each to the next at their alpha positions through a methine group. (Gene Ontology, GO_0006778))
CST3, GREM1, SFRP1 (negative regulation of tissue remodeling; Any process that stops, prevents, or reduces the frequency, rate, or extent of tissue remodeling. (Gene Ontology, GO_0034104))
ARTN, EML1, PAFAH1B1, PLXNB2, RACGAP1, SHH (neuroblast proliferation; The expansion of a neuroblast population by cell division. A neuroblast is any cell that will divide and give rise to a neuron. (Gene Ontology, GO_0007405))
LAPTM5 (induction of programmed cell death; A process which directly activates any of the steps required for programmed cell death. (Gene Ontology, GO_0012502))
CEACAM1, LMBRD1 (insulin receptor internalization; A receptor-mediated endocytosis process that results in the movement of an insulin receptor from the plasma membrane to the inside of the cell. (Gene Ontology, GO_0038016))
CD44, HAS2, NR4A3 (positive regulation of monocyte aggregation; Any process that activates or increases the frequency, rate or extent of monocyte aggregation. (Gene Ontology, GO_1900625))
DHFR2, DTYMK, TK1 (thymidine biosynthetic process; The chemical reactions and pathways resulting in the formation of thymidine, deoxyribosylthymine thymine 2-deoxyriboside, a deoxynucleoside very widely distributed but occurring almost entirely as phosphoric esters in deoxynucleotides and deoxyribonucleic acid, DNA. (Gene Ontology, GO_0046105))
ADD1, CDH5, CLDN5, F11R, PROC, S1PR2 (positive regulation of endothelial cell development; Any process that activates or increases the frequency, rate or extent of endothelial cell development. (Gene Ontology, GO_1901552))
CYLD, OTULIN, SPATA2 (protein linear deubiquitination; A protein deubiquitination process in which a linear polymer of ubiquitin, formed by the amino-terminal methionine (M1) of one ubiquitin molecule and by the carboxy-terminal glycine (G76) of the next, is removed from a protein. (Gene Ontology, GO_1990108))
MYOC (skeletal muscle hypertrophy; The enlargement or overgrowth of all or part of an organ due to an increase in size (not length) of individual muscle fibers without cell division. In the case of skeletal muscle cells this happens due to the additional synthesis of sarcomeric proteins and assembly of myofibrils. (Gene Ontology, GO_0014734))
CST3 (regulation of elastin catabolic process; Any process that modulates the rate, frequency or extent of elastin catabolism, the chemical reactions and pathways resulting in the breakdown of elastin. (Gene Ontology, GO_0060310))
DKK1, MESP1 (negative regulation of mesodermal cell differentiation)
